# BLOOD

Organism: Homo sapiens
Source: Enrichr library TISSUES Experimental 2025
Set type: genes or proteins expressed in a tissue or cell type
Resource: https://tissues.jensenlab.org/Search

Genes (1766):
A1BG, AARS1, AATF, ABCC3, ABCC6, ABCE1, ABHD10, ABHD16A, ABLIM1, ABRAXAS2, ACADVL, ACAP1, ACAP2, ACLY, ACO2, ACOT1, ACSF3, ACTBL2, ACTG1, ACTG2, ACTL6B, ACTN1, ACTN2, ACTN4, ACTR1B,
ACTR3, ADA, ADA2, ADAM10, ADCY1, ADD2, ADIPOR1, ADIPOR2, ADM, ADNP, ADRB2, AEBP1, AFF1, AFTPH, AGAP3, AGPAT5, AHCY, AHCYL2, AHNAK, AHNAK2, AHSP, AIMP1, AK2, AK3, AKAP9,
AKIRIN2, AKNA, AKR1A1, AKR1B1, AKR1B15, AKTIP, ALAD, ALAS1, ALAS2, ALDH16A1, ALDH9A1, ALDOB, ALOX5, AMMECR1, AMPD1, AMPD2, AMPH, ANAPC11, ANAPC13, ANAPC16, ANK1, ANK2, ANKFY1, ANKRD13D, ANKRD49,
ANKRD54, ANO6, ANP32B, ANXA1, ANXA11, ANXA13, ANXA2, ANXA3, ANXA4, ANXA5, ANXA6, AP1B1, AP1G1, AP1M1, AP1M2, AP2A1, AP2A2, AP2B1, AP2M1, AP3D1, APMAP, APOA1, APOA4, APOB, APOBR,
APOE, APPL2, AQP9, ARHGAP1, ARHGAP15, ARHGAP17, ARHGAP18, ARHGAP24, ARHGAP25, ARHGAP28, ARHGAP4, ARHGAP44, ARHGAP45, ARHGAP6, ARHGDIB, ARHGEF1, ARHGEF28, ARHGEF6, ARHGEF7, ARID1A, ARID1B, ARID4A, ARL4A, ARL4C, ARL6IP1,
ARMCX6, ARPC1A, ARPC2, ARPC3, ARPC5, ARPC5L, ARRB2, ARV1, ARVCF, ASAH1, ASAP2, ASCC3, ASXL2, ATAD3B, ATG4A, ATIC, ATL1, ATL3, ATM, ATOSA, ATP10A, ATP11A, ATP13A1, ATP13A2, ATP1B2,
ATP2A3, ATP2B3, ATP5F1A, ATP5F1B, ATP5PB, ATP5PD, ATP5PO, ATP6V0A2, ATP6V0A4, ATP6V0B, ATP6V0E1, ATP6V0E2, ATP6V1A, ATRAID, ATRN, ATXN10, AURKA, AURKB, AZIN1, BAG1, BAG6, BAHCC1, BASP1, BBS2, BCAP31,
BCAS2, BEX2, BEX3, BFSP1, BHLHE40, BICD1, BIRC6, BLNK, BMAL2, BOD1, BRD2, BRD4, BRDT, BTBD1, BTBD6, BTG1, BTG3, BTK, BYSL, BZW1, C1QL3, C1R, C4A, C4B, C4BPA,
C5, C8B, CA14, CA2, CAB39, CACNA1E, CACNA2D3, CALCOCO1, CALD1, CALR, CAMK1D, CAMSAP1, CANX, CAP1, CAPN10, CAPN12, CAPN2, CAPRIN1, CAPRIN2, CAPZA1, CAPZA2, CAPZB, CARNS1, CASS4, CAVIN2,
CBX1, CC2D1A, CC2D1B, CCAR1, CCDC124, CCDC149, CCDC181, CCDC182, CCDC6, CCDC85B, CCDC92, CCL2, CCL4, CCL4L2, CCL7, CCNE1, CCNG2, CCNI2, CCT2, CCT3, CCT5, CCT6A, CCT6B, CCT7, CCT8,
CD160, CD163, CD19, CD1B, CD1D, CD22, CD2AP, CD36, CD52, CD74, CD83, CDC20, CDC42SE1, CDC73, CDCA4, CDK1, CDK5RAP3, CDKN1C, CDKN3, CDT1, CEACAM6, CEBPZ, CELF6, CENPK, CENPM,
CENPO, CEP135, CEP170B, CEP250, CEP55, CERKL, CFAP52, CFAP57, CFL2, CHAC2, CHCHD3, CHD1, CHD4, CHFR, CHI3L2, CHMP2A, CHMP7, CHST2, CIBAR1, CIMIP2A, CIMIP2C, CKAP4, CKAP5, CKMT1A, CKMT1B,
CKMT2, CKS1B, CKS2, CLDN12, CLDN15, CLEC10A, CLEC14A, CLEC7A, CLU, CMPK1, CMYA5, CNDP2, CNGB1, CNIH1, CNN2, CNN3, CNOT1, CNTROB, COL16A1, COL6A6, COPA, COPB1, COPB2, COPG2, COPRS,
COPS2, COPS3, COPS5, COQ10A, COQ2, CORO1A, CORO6, COTL1, COX4I1, CP, CPT2, CRACD, CRAMP1, CREB3L3, CRISPLD2, CRKL, CRLF3, CRNKL1, CROCC2, CS, CSDE1, CSF2RB, CSF3R, CSK, CSTF3,
CTBP1, CTBP2, CTCF, CTNNAL1, CTR9, CTSD, CTSE, CTSL, CTSS, CTSW, CUL3, CUL4A, CX3CR1, CXCL10, CXCR1, CXCR5, CYB5R3, CYFIP1, CYFIP2, CYP26C1, CYP51A1, CYRIB, CYTH1, CYTH3, CYTH4,
CYTIP, DAAM2, DAB2, DAB2IP, DACH1, DAPP1, DARS2, DAZAP2, DBN1, DBNL, DBR1, DCAF6, DCK, DCPS, DCTN2, DDB1, DDI1, DDOST, DDX1, DDX17, DDX24, DDX25, DDX39A, DDX39B, DDX4,
DDX42, DDX5, DDX50, DDX6, DEF6, DENND1C, DENND5A, DERA, DGAT2, DGKD, DHFR2, DHRS3, DHRS7, DHRSX, DHX16, DIS3, DKC1, DLGAP5, DMD, DMTN, DNAJB4, DNAJB5, DNAJB9, DNASE1, DNASE1L3,
DNM3, DNTT, DNTTIP2, DOCK6, DPM2, DPPA2, DRC2, DSG1, DSG2, DSTN, DTX3L, DTX4, DUSP14, DUSP2, DUSP5, DUSP6, DYNC1I1, DYSF, EBI3, ECH1, ECHS1, ECM2, EEA1, EEF1A1, EEF1A2,
EEF2, EEFSEC, EEPD1, EFS, EGFL8, EHD2, EHD3, EHD4, EIF2AK1, EIF2S1, EIF2S2, EIF2S3, EIF2S3B, EIF3B, EIF3C, EIF3CL, EIF3D, EIF3E, EIF3G, EIF3H, EIF3I, EIF3L, EIF3M, EIF4A1, EIF4A2,
EIF4B, EIF4G1, EIF4G2, EIF4H, EMILIN1, EML3, ENO1, ENO2, ENOSF1, ENPP1, EPB41L1, EPB41L5, EPB42, EPRS1, EPS15, EPS15L1, EPX, ERO1B, ERP29, ERP44, ESCO2, ESD, ESPL1, ESR2, ESRRA,
ESYT1, ESYT2, EVI2A, EXOC3L4, EXOC8, F7, FABP5, FADS2, FAM114A2, FAM120A, FAM133A, FAM149B1, FAM156B, FAM169A, FAM170A, FAM193B, FAM53C, FAM8A1, FANCL, FASTKD1, FAT1, FBF1, FBXO34, FCER1A, FCHSD2,
FERMT3, FEZ2, FGA, FGB, FGD3, FGF3, FGG, FHOD1, FIGNL1, FKBP15, FKBP3, FLG2, FLNA, FLNB, FLNC, FLOT2, FLT3LG, FN3K, FNIP1, FOS, FOXRED2, FRAT1, FRAT2, FRYL, FUBP1,
FURIN, FUS, FYRD1, G0S2, G3BP1, GAB2, GABBR1, GABPA, GADD45A, GALK1, GALNT11, GALNT9, GANAB, GAPDHS, GAPT, GAPVD1, GAR1, GAREM2, GARS1, GATA3, GBE1, GBP2, GCC1, GCC2, GCH1,
GCLC, GCN1, GDAP1L1, GDI1, GDI2, GFAP, GFI1B, GFPT1, GFPT2, GHR, GIMAP1, GIMAP2, GIMAP4, GIMAP7, GIMAP8, GINM1, GINS2, GIT1, GLG1, GLOD4, GLRX3, GLYAT, GLYR1, GMIP, GMNN,
GMPS, GNA13, GNAI2, GNAO1, GNL1, GNS, GOLGA1, GOLGA2, GOLGA3, GP1BA, GP5, GPD2, GPR171, GPSM3, GRIN2C, GRK3, GRTP1, GSN, GSTM2, GSTO1, GSTP1, GTF2H4, GTF2H5, GTF2I, GTF3C1,
GTPBP4, GUCY1B1, GUSB, GYPE, GZMA, GZMK, H1-1, H1-10, H1-2, H1-3, H1-4, H1-5, H1-6, H2AC12, H2AC14, H2BC1, H2BC12, H2BC13, H2BC14, H2BC15, H2BC17, H2BC18, H2BC5, H2BC9, HADH,
HADHA, HADHB, HBA1, HBA2, HBQ1, HBZ, HCAR1, HCAR2, HCLS1, HDAC1, HDAC2, HDGF, HDGFL2, HEXB, HHEX, HIF1A, HIPK1, HKDC1, HLA-A, HLA-B, HLA-C, HLA-E, HLTF, HMBS, HMGB1,
HMGB2, HNRNPA1L2, HNRNPA2B1, HNRNPA3, HNRNPDL, HNRNPF, HNRNPH1, HNRNPH2, HNRNPK, HNRNPLL, HNRNPR, HNRNPU, HNRNPUL1, HOOK3, HPGDS, HPX, HSP90AA1, HSP90AB1, HSP90B1, HSPA1A, HSPA1B, HSPA1L, HSPA4, HSPA8, HSPA9,
HSPD1, HYOU1, IARS2, ICAM3, IDH1, IDH2, IDH3G, IER3, IER5, IFFO1, IFI16, IFI44L, IGFBP7, IGSF10, IGSF11, IKBKE, IKZF2, IKZF4, IL10RA, IL10RB, IL16, IL18BP, IL18RAP, IL1B, IL1R2,
IL21R, IL23A, IL2RG, IL32, IL3RA, ILF2, ILF3, ILKAP, IMMT, IMPA1, IMPDH2, INAVA, INKA1, INPP4B, INPP5B, INPP5D, INSIG1, INTS4, IPO8, IQGAP1, IQGAP2, IRAG1, IST1, ITGA2, ITGA6,
ITGAM, ITGB1, ITGB2, ITGB5, ITIH1, ITIH3, ITM2A, ITM2B, ITPR2, ITPRIP, ITSN2, IVD, JAK1, JUP, KAT2B, KCNG3, KCNN4, KCTD12, KDM1A, KDM2A, KHDRBS3, KHSRP, KIF11, KIF16B, KIF20A,
KIF23, KIF5B, KIF7, KLC3, KLF1, KLF10, KLF4, KLHDC2, KLHL17, KLHL9, KLRB1, KLRC2, KLRC3, KLRF1, KLRG1, KLRK1, KMT2D, KMT5C, KPNA3, KPNB1, KPRP, KRT12, KRT13, KRT14, KRT15,
KRT16, KRT17, KRT18, KRT19, KRT2, KRT222, KRT23, KRT24, KRT25, KRT26, KRT27, KRT28, KRT3, KRT31, KRT32, KRT33B, KRT35, KRT36, KRT37, KRT38, KRT4, KRT5, KRT6A, KRT6B, KRT6C,
KRT7, KRT71, KRT72, KRT73, KRT74, KRT75, KRT76, KRT77, KRT78, KRT79, KRT8, KRT84, KRT9, KTN1, LAMC3, LAMP5, LAP3, LAPTM5, LBHD1, LBR, LCA5, LCP2, LDHA, LDHAL6B, LDHC,
LDHD, LEMD2, LIMCH1, LIMS4, LMAN1, LMNA, LMNB1, LMO2, LOC102724428, LOC112694756, LPO, LPXN, LRCH4, LRPPRC, LRRC40, LRRC47, LRRC49, LRRC57, LRRN3, LSAMP, LSMEM2, LSP1, LTA, LTA4H, LY75-CD302,
LY96, LYL1, LYSMD4, LYZ, MACF1, MACROH2A1, MAD1L1, MAD2L2, MAGED1, MAN2B1, MANBA, MANF, MAP2K2, MAP3K11, MAP3K7CL, MAP4K1, MAP7, MAP7D1, MARCHF7, MARCHF8, MCCC1, MCCD1, MCL1, MCM3, MCM5,
MCM6, MCU, MDFIC, MDGA1, MDH2, MDN1, MED12L, METTL26, MEX3C, MFAP3, MICAL3, MICB, MIDEAS, MINK1, MKRN1, MLEC, MMAA, MMD, MMRN1, MMS19, MND1, MNDA, MPO, MPRIP, MRFAP1L1,
MS4A3, MSN, MTA2, MTHFD1, MTHFD2, MTM1, MTNR1A, MTSS1, MUSK, MUSTN1, MVP, MX2, MXI1, MXRA7, MYBBP1A, MYCBP2, MYH10, MYH11, MYH9, MYLIP, MYLK, MYO10, MYO15A, MYO1D, MYO1F,
MYOM2, MYRF, NAA25, NAB1, NAB2, NAE1, NAIP, NAMPT, NAP1L1, NAPRT, NARS1, NASP, NAT16, NCAPG2, NCF1, NCF2, NCK2, NCKAP1L, NCOA4, NCR3, NDFIP1, NDOR1, NDUFA9, NDUFB10, NDUFB2,
NDUFB4, NDUFS2, NDUFS3, NDUFV1, NDUFV3, NELL2, NES, NEURL1, NFE2L1, NFIL3, NFKB1, NFKBID, NFKBIL1, NFKBIZ, NHERF1, NHERF4, NHLRC2, NIBAN1, NID1, NID2, NIPSNAP1, NIPSNAP3B, NIT2, NKG7, NME2,
NOC2L, NOMO2, NOMO3, NONO, NOP2, NOP56, NOTCH2NLB, NOTCH4, NPFF, NPLOC4, NPM1, NR6A1, NRDC, NREP, NRM, NRN1, NSD2, NSRP1, NT5DC2, NUB1, NUCB1, NUCB2, NUF2, NUP107, NUP153,
NUP160, NUP210L, NUP50, NUP62, NXF3, OAZ1, OAZ2, OPTN, ORAI3, OSGIN2, OSTF1, OVOL3, OXCT1, OXCT2, OXSR1, P2RY14, P3H2, P4HA1, P4HB, P4HTM, PA2G4, PABPC5, PACSIN1, PACSIN2, PAGE1,
PAGE3, PAICS, PALM2AKAP2, PALM3, PAPLN, PAPOLB, PAPOLG, PARK7, PARP4, PAXX, PBK, PCBP1, PCCA, PCDH18, PCED1B, PCMTD2, PCNA, PDCD4, PDCD6IP, PDCD7, PDE3A, PDE3B, PDE5A, PDHB, PDIA2,
PDIA5, PDIA6, PDS5B, PDSS1, PDXDC1, PDZK1IP1, PFAS, PFKL, PFKP, PGK1, PGK2, PGM1, PGRMC2, PHAX, PHRF1, PICALM, PIGB, PIGP, PIK3IP1, PILRB, PIM2, PINK1, PITPNB, PITPNM1, PJVK,
PKM, PKN3, PLA2G4A, PLAAT4, PLBD1, PLCB3, PLCD3, PLCG2, PLCXD1, PLCXD2, PLD5, PLEK, PLEKHA2, PLEKHA7, PLEKHG6, PLEKHH3, PLEKHJ1, PLG, PLVAP, PMVK, PNN, PNOC, PNPLA8, PNRC1, POGZ,
POLR1A, POLR2B, POLR3H, POMP, POSTN, POTEB, POTEB3, POTEC, POTEG, POTEH, POTEI, POTEM, POU2AF1, PP2D1, PPA1, PPA2, PPIA, PPIAL4A, PPIAL4G, PPIC, PPIH, PPM1G, PPP1CA, PPP1R12C, PPP1R15A,
PPP1R15B, PPP1R21, PPP1R7, PPP1R9A, PPP2CB, PPP2R1A, PPP2R5B, PPP3CB, PPP4R2, PPP6C, PPP6R1, PPP6R3, PPT2, PRCP, PRDX1, PRDX2, PRDX3, PRDX4, PRDX5, PREX1, PRKAA2, PRKACB, PRKACG, PRKAR1A, PRKAR2B,
PRKG2, PRL, PROS1, PRPF19, PRPF3, PRPF8, PRPSAP2, PRR30, PRR5, PRRC2A, PRRC2C, PRSS23, PSD4, PSIP1, PSMA4, PSMA6, PSMB1, PSMB3, PSMC2, PSMC5, PSMD2, PSMD3, PSMD4, PSMD6, PSME1,
PSME2, PSTPIP1, PTGER2, PTGER4, PTK6, PTPN12, PTPN2, PTPN23, PTPN6, PTPRC, PTPRE, PTPRJ, PUM3, PURB, PYGB, PYGM, PZP, QARS1, QPCT, RAB11FIP1, RAB11FIP3, RAB23, RAB25, RAB26, RAB27A,
RAB29, RACGAP1, RACK1, RAD21, RAD21L1, RAD23A, RAD52, RALGPS1, RALGPS2, RALY, RAN, RAP1A, RAP1GAP, RAP1GDS1, RASAL2, RASGRP1, RAVER1, RBBP5, RBBP8, RBFOX2, RBIS, RBL2, RBM12B, RBM15B, RBM17,
RBM25, RBM27, RBM5, RBMX, RBMXL1, RBMXL2, RCBTB2, RCCD1, REC114, RECQL, RENBP, RFC4, RFPL4A, RFX5, RFX7, RGPD2, RGPD3, RGPD4, RGPD5, RGPD6, RGPD8, RGS1, RGS2, RHNO1, RHOB,
RHOC, RIPOR2, RNASE9, RNF125, RNF139, RNF17, RNF187, RNF19B, RNF20, RNF213, RNF31, RNF4, RNF41, RNF44, RNPEP, RO60, ROCK1, ROCK2, RPL10A, RPL11, RPL12, RPL13A, RPL18A, RPL19, RPL23A,
RPL3, RPL36A, RPL4, RPL5, RPL6, RPL7, RPL8, RPL9, RPLP0, RPN1, RPN2, RPS11, RPS13, RPS15A, RPS18, RPS19, RPS2, RPS27A, RPS3, RPS3A, RPS5, RPS6, RPS6KA1, RPS6KA2, RPS6KA3,
RPS6KA4, RPS6KA6, RPS7, RPS8, RPS9, RPSA, RPTOR, RRAGC, RRBP1, RRP12, RSAD1, RSF1, RSRP1, RTCB, RTL6, RTN1, RUFY1, S100A5, S100A8, SACK1D, SAE1, SAFB, SAFB2, SAMD11, SAMD4B,
SAMD9, SAMM50, SAP18, SARS1, SASH3, SCAMP5, SCLY, SCP2D1, SCRN1, SCYL1, SDF4, SDHA, SDHB, SEC14L2, SEC24C, SEC31A, SEC61A2, SEC63, SECTM1, SELENOP, SEMA4A, SEMA4B, SEMA4D, SEMA5B, SEPTIN10,
SEPTIN2, SEPTIN6, SEPTIN7, SEPTIN9, SERBP1, SERF1A, SERP1, SERPINA1, SERPINA3, SERPINB1, SERPINB6, SERPINC1, SERPINE1, SERPINH1, SERTAD1, SERTAD2, SETD7, SF1, SF3A1, SF3B2, SFT2D1, SFTPA2, SFXN1, SGK1, SGSH,
SGSM2, SH2B3, SH3BGRL, SH3BP1, SH3GLB1, SHLD2, SHMT2, SHROOM3, SIAH2, SIN3A, SINHCAF, SIPA1, SIX5, SKAP2, SKIC2, SLAMF7, SLC11A2, SLC12A1, SLC22A4, SLC25A3, SLC25A36, SLC25A38, SLC25A39, SLC27A4, SLC35H1,
SLC39A6, SLC3A2, SLC43A1, SLC48A1, SLC4A1, SLC7A1, SLC9A1, SLC9A2, SLC9A4, SLFN11, SLFN13, SLFN14, SLFN5, SLMAP, SMARCA1, SMARCA5, SMARCE1, SMC1A, SMC4, SMCHD1, SMCO4, SMTN, SNAP23, SNRNP200, SNRNP25,
SNRNP40, SNRNP48, SNRPA1, SNW1, SNX29, SOD1, SOD2, SON, SORL1, SOX4, SP140L, SPAG5, SPARC, SPATA17, SPATA9, SPATS2L, SPCS2, SPDYE3, SPECC1, SPIN4, SPINT2, SPOCK2, SPON2, SPSB3, SPTA1,
SPTBN1, SPTBN2, SQOR, SRCAP, SRP72, SRRM2, SRRT, SRSF2, SSB, SSRP1, ST13, ST6GALNAC4, STAB1, STAG2, STAT1, STAT3, STAT5B, STAT6, STIP1, STK26, STK38, STMN3, STMN4, STOM, STON2,
STRBP, STRIP1, STRIP2, STRN, STXBP2, SUB1, SUCLG1, SUN2, SUPV3L1, SUSD6, SWAP70, SYK, SYMPK, SYNE3, SYNGAP1, SYTL4, TAF15, TAF1B, TAGLN2, TAGLN3, TALDO1, TANGO2, TARS1, TBC1D13, TBC1D5,
TBC1D9, TBK1, TC2N, TCERG1, TDRD15, TECPR1, TEDC1, TENT4A, TERF2IP, TES, TEX19, TEX35, TEX47, TF, TFDP1, TFDP2, TFR2, TGFB1I1, THOC1, THOC2, THRAP3, TIMP2, TJP1, TJP2, TKFC,
TKT, TLL2, TLN1, TLNRD1, TLR9, TM2D3, TMC1, TMED4, TMED9, TMEM127, TMEM14B, TMEM176A, TMEM203, TMEM204, TMEM248, TMEM43, TMEM59, TMEM71, TMPO, TMPRSS13, TMPRSS4, TMT1B, TNF, TNFAIP6, TNFAIP8L2-SCNM1,
TNFRSF10B, TNFRSF10C, TNFRSF14, TNFRSF17, TNFRSF1A, TNFRSF21, TNFSF10, TNFSF13, TNNI3, TNPO1, TOB1, TOMM70, TOP1, TOR4A, TP53, TPD52L1, TPI1, TPM2, TPM3, TPM4, TRAF3IP3, TRAF4, TRAP1, TRAPPC5, TRAPPC8,
TRIAP1, TRIB1, TRIB2, TRIM10, TRIM28, TRIM29, TRIM58, TRIM8, TRIO, TRIP10, TRIP12, TRPC3, TRPC6, TRPC7, TRPV6, TSG101, TSNAX, TSNAXIP1, TSPAN5, TSPAN7, TSPO2, TTBK1, TTC14, TTC3, TTC7B,
TUBA1A, TUBA1B, TUBA3C, TUBA3D, TUBA3E, TUBB2A, TUBB2B, TUBB4A, TUBB4B, TUBB6, TUBB8, TUBB8B, TUFM, TWF1, TWF2, TXNIP, TXNL1, TXNRD1, TYMS, UBA1, UBA2, UBA7, UBASH3B, UBB, UBC,
UBE2C, UBE2I, UBE2O, UBE2S, UBE2T, UBL3, UBXN11, UCK2, UGGT1, UHMK1, UNC50, UQCRC1, UQCRC2, UROS, USH2A, USO1, USP1, USP38, USP47, USP48, USP7, USP9X, VAC14, VARS2, VASP,
VCP, VCPIP1, VDAC3, VIM, VIRMA, VPS13A, VPS18, VPS26A, VPS33A, VPS39, VPS50, VPS51, VPS8, VSIG2, VSTM4, VWA5A, VWA8, VWF, WARS1, WASHC2A, WASHC4, WBP11, WBP1L, WBP2NL, WDFY3,
WDFY4, WDR1, WDR13, WDR35, WDR36, WDR44, WDR54, WDR81, WIPF1, WNT3A, WNT8B, WRNIP1, WSB1, WWP1, XAB2, XBP1, XCL1, XKR8, XPC, XPNPEP1, XPO1, XPO4, XPO7, XPOT, XRCC5,
XRCC6, YARS1, YJU2B, YPEL1, YTHDC1, YWHAB, YWHAE, YWHAG, YWHAH, YWHAQ, YWHAZ, ZBED5, ZC3H15, ZC3H18, ZC3H4, ZDHHC17, ZDHHC7, ZFAND3, ZFAND5, ZFC3H1, ZFHX2, ZFP36, ZFP36L1, ZMYM5, ZNF32,
ZNF33A, ZNF343, ZNF512, ZNF559, ZNF595, ZNF622, ZNF638, ZNF692, ZNF75A, ZNF786, ZNF827, ZNHIT3, ZRANB1, ZSCAN12, ZW10, ZYX
